Cell type: Progenitor cells, Retina
Species: Danio rerio
Database: singleCellBase
Subtypes: Primitive retinal progenitor cells; Retinal progenitor cells
Papers: Unifying developmental programs for embryonic and postembryonic neurogenesis in the zebrafish retina | Gene regulatory networks controlling vertebrate retinal regeneration
Tissue: Retina

Markers, PMID 32467236 (4):
- hes4 (hes family bHLH transcription factor 4)
- npm1a (nucleophosmin 1a)
- col15a1b (collagen, type XV, alpha 1b)
- fabp4a (fatty acid binding protein 4a)

Markers, PMID 33004674 (1):
cdk4
